PMC5217378 F7
Homo sapiens, Enrichr library PFOCR Pathways 2023

Study: PMC5217378
Set type: genes read from a pathway figure of a published paper
Resource: https://pfocr.wikipathways.org/

Genes (16):
ALAD, HARS1, NME1, NOP56, PPID, PRDX2, PSMC6, RAD23B, RPL35, RPL38, RPL6, RPL6L, SND1, TUBA1B, TUBB, TUBB2A
